Organism: Homo sapiens
Source: miEAA, miRTarBase mature

microRNAs (16):
hsa-miR-1185-5p hsa-miR-137-3p hsa-miR-193b-3p hsa-miR-200b-3p hsa-miR-200c-3p hsa-miR-3120-3p hsa-miR-3179 hsa-miR-429 hsa-miR-4471 hsa-miR-539-5p hsa-miR-544a hsa-miR-6750-5p hsa-miR-6822-5p hsa-miR-6864-5p hsa-miR-7515 hsa-miR-8059

microRNA set: NCOA2
